# PULMONARY HYPERTENSION, PRIMARY, DEXFENFLURAMINE-ASSOCIATED

Organism: Homo sapiens
Source: DisGeNET, all sources
Class: Disease or Syndrome

Score 0.3 or more (7):
BMPR2 CAV1 HDAC1 KCNK3 SMAD9 HDAC4 HDAC5

UMLS: C1969342
